# X-linked Epilepsy 2 with or without Impaired Intellectual Development and Dysmorphic Features

Organism: Homo sapiens
Source: Rat Genome Database disease ontology annotations
Evidence codes: IAGP association of genotype and phenotype

A neurologic disorder characterized by the onset of seizures usually in the first years of life, although later onset may also occur. Caused by hemizygous or heterozygous mutation in the GABRA3 gene on chromosome Xq28.

Genes annotated directly (1):
- GABRA3 (gamma-aminobutyric acid type A receptor subunit alpha3): IAGP from ClinVar; IAGP from OMIM; IAGP from ClinVar PMID:25741868; 1 more

Identifier: DOID:9005494
Synonyms: EPILX2; GABRA3-related condition
Parent terms: is a Epilepsy, X-linked, with or without impaired intellectual development and dysmorphic features
